TG(20:3n6/22:6(4Z,7Z,10Z,13Z,16Z,19Z)/o-18:0)
Homo sapiens, Harmonizome dataset HMDB Metabolites of Enzymes

Link: http://www.hmdb.ca/metabolites/HMDB54000
Set type: metabolite
Association: protein-metabolite associations by manual literature curation
Measurement: association by literature curation

Genes (34):
CES1 CPT1B APOA5 CPT2 DGAT2 MOGAT3 MTTP MOGAT2 SLC27A1 LPL LIPA LIPF PNPLA4 MGLL APOC3 CEL LIPG PNLIPRP2 CPT1A APOE CETP LIPE APOB PNLIPRP1 DGAT1
PLB1 CD36 PNPLA3 APOA1 P4HB MOGAT1 LIPC PNLIP APOA4
